# Melanotic medulloblastoma

Organism: Homo sapiens
Source: DisGeNET, curated associations
Class: Neoplastic Process

Associated genes (43):
- APC (APC regulator of Wnt signaling pathway): score 0.30; CTD; 1 papers
- ATOH1 (atonal bHLH transcription factor 1): score 0.30; CTD; 1 papers
- BRCA2 (BRCA2 DNA repair associated): score 0.30; CTD; 0 papers
- CCNE1 (cyclin E1): score 0.30; CTD; 1 papers
- CDK6 (cyclin dependent kinase 6): score 0.30; CTD; 2 papers
- CTNNB1 (catenin beta 1): score 0.30; CTD; 0 papers
- DNMT1 (DNA methyltransferase 1): score 0.30; CTD; 1 papers
- ERBB2 (erb-b2 receptor tyrosine kinase 2): score 0.30; CTD; 1 papers
- ESR2 (estrogen receptor 2): score 0.30; CTD; 1 papers
- FLI1 (Fli-1 proto-oncogene, ETS transcription factor): score 0.30; CTD; 1 papers
- HIC1 (HIC ZBTB transcriptional repressor 1): score 0.30; CTD; 1 papers
- MPL (MPL proto-oncogene, thrombopoietin receptor): score 0.30; CTD; 1 papers
- MYC (MYC proto-oncogene, bHLH transcription factor): score 0.30; CTD; 1 papers
- MYCL (MYCL proto-oncogene, bHLH transcription factor): score 0.30; CTD; 1 papers
- MYCN (MYCN proto-oncogene, bHLH transcription factor): score 0.30; CTD; 1 papers
- OTX2 (orthodenticle homeobox 2): score 0.30; CTD; 1 papers
- PDGFRA (platelet derived growth factor receptor alpha): score 0.30; CTD; 1 papers
- PIK3CG (phosphatidylinositol-4,5-bisphosphate 3-kinase catalytic subunit gamma): score 0.30; CTD; 1 papers
- PTCH1 (patched 1): score 0.30; CTD; 3 papers
- BRD2 (bromodomain containing 2): score 0.30; CTD; 1 papers
- S100A4 (S100 calcium binding protein A4): score 0.30; CTD; 1 papers
- S100A6 (S100 calcium binding protein A6): score 0.30; CTD; 1 papers
- S100A10 (S100 calcium binding protein A10): score 0.30; CTD; 1 papers
- SCG5 (secretogranin V): score 0.30; CTD; 1 papers
- SKP2 (S-phase kinase associated protein 2): score 0.30; CTD; 1 papers
- STAT3 (signal transducer and activator of transcription 3): score 0.30; CTD; 1 papers
- VAV1 (vav guanine nucleotide exchange factor 1): score 0.30; CTD; 1 papers
- KAT6A (lysine acetyltransferase 6A): score 0.30; CTD; 1 papers
- BRD3 (bromodomain containing 3): score 0.30; CTD; 1 papers
- PTCH2 (patched 2): score 0.30; CTD; 0 papers
- IRS2 (insulin receptor substrate 2): score 0.30; CTD; 1 papers
- SCML2 (Scm polycomb group protein like 2): score 0.30; CTD; 1 papers
- RASSF1 (Ras association domain family member 1): score 0.30; CTD; 1 papers
- KDM4B (lysine demethylase 4B): score 0.30; CTD; 1 papers
- KDM4C (lysine demethylase 4C): score 0.30; CTD; 1 papers
- BRD4 (bromodomain containing 4): score 0.30; CTD; 1 papers
- PRAME (PRAME nuclear receptor transcriptional regulator): score 0.30; CTD; 1 papers
- SUFU (SUFU negative regulator of hedgehog signaling): score 0.30; CTD; 0 papers
- EHMT1 (euchromatic histone lysine methyltransferase 1): score 0.30; CTD; 1 papers
- L3MBTL2 (L3MBTL histone methyl-lysine binding protein 2): score 0.30; CTD; 1 papers
- L3MBTL3 (L3MBTL histone methyl-lysine binding protein 3): score 0.30; CTD; 1 papers
- STRADA (STE20 related adaptor alpha): score 0.30; CTD; 1 papers
- SMYD4 (SET and MYND domain containing 4): score 0.30; CTD; 1 papers

UMLS: C1275668
